Organism: Homo sapiens
Source: DSigDB
Evidence: approved drug, PubChem bioassay activity

Targets (1):
- AR (androgen receptor)

Compound: drostanolone propionate
